microRNA set: GUGGACC
Species: Homo sapiens
Database: miEAA, miRBase Seed family mature

microRNAs (1):
hsa-miR-4800-5p
